GO term: Golgi stack
Species: Xenopus tropicalis
Database: Gene Ontology annotations
Description: The set of thin, flattened membrane-bounded compartments, called cisternae, that form the central portion of the Golgi complex. The stack usually comprises cis, medial, and trans cisternae; the cis- and trans-Golgi networks are not considered part of the stack.
Identifier: GO:0005795
Synonyms: Golgi cisternae
Parent terms: is a Golgi apparatus subcompartment
Child terms with annotated genes: Golgi cisterna (74)
Aspect: cellular component
Evidence codes: IBA biological aspect of ancestor; IEA electronic annotation

Genes annotated directly (1):
- marchf9 (membrane associated ring-CH-type finger 9): located in, IEA | is active in, IBA

Genes annotated directly: located in, IEA (9):
- nsfl1c (NSFL1 (p97) cofactor (p47))
- mgat2 (mannosyl (alpha-1,6-)-glycoprotein beta-1,2-N-acetylglucosaminyltransferase)
- mgat2l (alpha-1,6-mannosyl-glycoprotein 2-beta-N-acetylglucosaminyltransferase like)
- dnmbp (dynamin binding protein)
- marchf4 (membrane associated ring-CH-type finger 4)
- zfyve1 (zinc finger FYVE-type containing 1)
- sulf2 (sulfatase 2)
- sulf1 (sulfatase 1)
- vcpip1 (valosin containing protein (p97)/p47 complex interacting protein 1)

Genes annotated directly: is active in, IBA (6):
nsf, golga7, uso1, mgat4d, akap9, mgat4b

Further genes annotated to more specific terms (74):
golim4 b4galt2 necab3 st3gal2 st3gal4 gpr89b hid1 fut8 b4galt6 golga5 b4galt4 slc30a5 LOC100497863 fut5 chpf2 b4galt3l2 mob4 chpf b4galt5 golph3 galnt2 st6gal1 rab34 fut7 inpp5e
golph3l yipf6 uxs1 b4galt3l1 chsy1 fut3 hace1 rab30 csgalnact1 st6gal2 fut6 fut9 b4galnt3 st3gal1 fut1 golga2 LOC100485897 st3gal3 b4galt1 atp2c1 LOC101734556 sort1 b4galnt4 galnt1 csgalnact2
tmem87a gbf1 LOC100487812 chsy3 fut2 fut6.2 tmem87b b4galt1l fut4 b4galt7 LOC100497569 slc30a7 psenen LOC100498016 nsg1 b4galt3 LOC101734627 LOC116409534 b3galt6 st3gal8 gosr1 sar1a scfd1 sar1b
